# Mouse 37 Sncg

Organism: Mus musculus
Source: Enrichr library Allen Brain Atlas 10x scRNA 2021
Set type: marker genes of a cell type
Resource: https://portal.brain-map.org/

Up-regulated or higher (89):
- 2510009E07Rik (RIKEN cDNA 2510009E07 gene)
- Abcb10 (ATP-binding cassette, sub-family B member 10)
- Ankrd50 (ankyrin repeat domain 50)
- Arl5a (ADP-ribosylation factor-like 5A)
- B630019K06Rik (RIKEN cDNA B630019K06 gene)
- Bcat1 (branched chain aminotransferase 1, cytosolic)
- Capza1 (capping actin protein of muscle Z-line subunit alpha 1)
- Ccdc82 (coiled-coil domain containing 82)
- Cdv3 (carnitine deficiency-associated gene expressed in ventricle 3)
- Celf6 (CUGBP, Elav-like family member 6)
- Cers5 (ceramide synthase 5)
- Cfap36 (cilia and flagella associated protein 36)
- Cited2 (Cbp/p300-interacting transactivator, with Glu/Asp-rich carboxy-terminal domain, 2)
- Col25a1 (collagen, type XXV, alpha 1)
- Csdc2 (cold shock domain containing C2, RNA binding)
- Cygb (cytoglobin)
- Desi2 (desumoylating isopeptidase 2)
- Dhx32 (DEAH-box helicase 32 (putative))
- Dpysl5 (dihydropyrimidinase-like 5)
- Eif2s3x (eukaryotic translation initiation factor 2, subunit 3, structural gene X-linked)
- Ell2 (elongation factor for RNA polymerase II 2)
- Endod1 (endonuclease domain containing 1)
- Enho (energy homeostasis associated)
- Fhl1 (four and a half LIM domains 1)
- Fkbp5 (FK506 binding protein 5)
- Gab2 (growth factor receptor bound protein 2-associated protein 2)
- Gfpt1 (glutamine fructose-6-phosphate transaminase 1)
- Gm6563 (predicted pseudogene 6563)
- Gng4 (guanine nucleotide binding protein (G protein), gamma 4)
- Grb10 (growth factor receptor bound protein 10)
- Gucy1a1 (guanylate cyclase 1, soluble, alpha 1)
- Hipk2 (homeodomain interacting protein kinase 2)
- Hmbox1 (homeobox containing 1)
- Hnrnph2 (heterogeneous nuclear ribonucleoprotein H2)
- Krt1 (keratin 1)
- Lancl3 (LanC lantibiotic synthetase component C-like 3 (bacterial))
- Lima1 (LIM domain and actin binding 1)
- Lrrc58 (leucine rich repeat containing 58)
- Macroh2a1 (macroH2A.1 histone)
- Mamld1 (mastermind-like domain containing 1)
- Metap1d (methionyl aminopeptidase type 1D (mitochondrial))
- Mgat5b (mannoside acetylglucosaminyltransferase 5, isoenzyme B)
- Mir670hg (MIR670 host gene (non-protein coding))
- Mrpl45 (mitochondrial ribosomal protein L45)
- Msantd4 (Myb/SANT-like DNA-binding domain containing 4 with coiled-coils)
- Mthfd2l (methylenetetrahydrofolate dehydrogenase (NADP+ dependent) 2-like)
- Mtss1 (MTSS I-BAR domain containing 1)
- Mtss2 (MTSS I-BAR domain containing 2)
- Mturn (maturin, neural progenitor differentiation regulator homolog (Xenopus))
- Naf1 (nuclear assembly factor 1 ribonucleoprotein)
- Ngrn (neugrin, neurite outgrowth associated)
- Npy1r (neuropeptide Y receptor Y1)
- Nudt11 (nudix hydrolase 11)
- Ostm1 (osteopetrosis associated transmembrane protein 1)
- Pfdn4 (prefoldin 4)
- Pip4p2 (phosphatidylinositol-4,5-bisphosphate 4-phosphatase 2)
- Plekha1 (pleckstrin homology domain containing A1)
- Plppr1 (phospholipid phosphatase related 1)
- Prkar2b (protein kinase, cAMP dependent regulatory, type II beta)
- Prmt2 (protein arginine N-methyltransferase 2)
- Prr3 (proline-rich polypeptide 3)
- Ranbp1 (RAN binding protein 1)
- Rbpj (recombination signal binding protein for immunoglobulin kappa J region)
- Rcn2 (reticulocalbin 2)
- Rgmb (repulsive guidance molecule family member B)
- Rgs8 (regulator of G-protein signaling 8)
- Rpl15 (ribosomal protein L15)
- Sfxn1 (sideroflexin 1)
- Shoc2 (Shoc2, leucine rich repeat scaffold protein)
- Shtn1 (shootin 1)
- Slc6a15 (solute carrier family 6 (neurotransmitter transporter), member 15)
- Slc9a6 (solute carrier family 9 (sodium/hydrogen exchanger), member 6)
- Smim30 (small integral membrane protein 30)
- Socs5 (suppressor of cytokine signaling 5)
- Spcs2 (signal peptidase complex subunit 2 homolog (S. cerevisiae))
- Tbc1d9 (TBC1 domain family, member 9)
- Tbl1x (transducin beta like 1 X-linked)
- Tdrkh (tudor and KH domain containing protein)
- Tmx1 (thioredoxin-related transmembrane protein 1)
- Tnks (tankyrase, TRF1-interacting ankyrin-related ADP-ribose polymerase)
- Trappc13 (trafficking protein particle complex 13)
- Trnp1 (TMF1-regulated nuclear protein 1)
- Ttc28 (tetratricopeptide repeat domain 28)
- Tut4 (terminal uridylyl transferase 4)
- Uba6 (ubiquitin-like modifier activating enzyme 6)
- Ugcg (UDP-glucose ceramide glucosyltransferase)
- Uri1 (URI1, prefoldin-like chaperone)
- Vldlr (very low density lipoprotein receptor)
- Zfp512 (zinc finger protein 512)

Down-regulated or lower (18):
Adcy1, Cacna1a, Cacna2d1, Caln1, Cap2, Clstn2, Gria3, Grin2a, Itpr1, Nell2, Nrsn1, Pde1a, Pkia, Gda, Slc8a1, Spock1, Sv2b, Syt7
